MLIP (Homo sapiens): relations recorded in MSigDB transcription factor motif sets

MLIP has its expression controlled by FOXF2; GFI1; MYOD1; POU2F1; REPIN1; SRF; TCF12; TCF3; TEAD1; TFAP4; YY1.